Organism: Saccharomyces cerevisiae
Source: YeastEnrichr library GO Cellular Component 2018
Set type: genes annotated to a Gene Ontology cellular component

Genes (11):
- ATP17 (F1F0 ATP synthase subunit f)
- TIM11 (F1F0 ATP synthase subunit e)
- OLI1 (F0 ATP synthase subunit c)
- ATP16 (F1F0 ATP synthase subunit delta)
- ATP18 (F1F0 ATP synthase subunit i)
- ATP14 (F1F0 ATP synthase subunit h)
- ATP4 (F1F0 ATP synthase subunit 4)
- ATP20 (F1F0 ATP synthase subunit g)
- ATP19 (F1F0 ATP synthase subunit k)
- ATP8 (F1F0 ATP synthase subunit 8)
- ATP6 (F1F0 ATP synthase subunit a)

Gene list: mitochondrial proton-transporting ATP synthase complex (GO:0005753)
